cytochrome complex
Xenopus tropicalis, Gene Ontology annotations

A protein complex in which at least one of the proteins is a cytochrome, i.e. a heme-containing protein involved in catalysis of redox reactions.

Identifier: GO:0070069
Parent terms: is a catalytic complex
Child terms with annotated genes: respiratory chain complex III (9); respiratory chain complex IV (21)
Aspect: cellular component
Evidence codes: IEA electronic annotation

Genes annotated directly (1):
- uqcr11 (ubiquinol-cytochrome c reductase, complex III subunit XI): part of, IEA

Further genes annotated to more specific terms (30):
COX1, cox4i1, cox4i2, cox5a, cox5b, cox5b.2, cox6a1, cox6a2, cox6b1, cox6c, cox6cl, cox7a1, cox7a2, cox7a2l, cox7b, cox7c, coxfa4, cyc1, LOC100127750, mt-co1, mt-co2, mt-cyb, uqcr10, uqcrb, uqcrc1,
uqcrc2, uqcrfs1, uqcrh, uqcrq, XB5730115
